DisGeNET Gene-Disease Associations
Organism: Homo sapiens
Source: Harmonizome
Gene-disease associations sourced from curated repositories, GWAS catalogues, animal models and the scientific literature

Idiopathic Non-Familial Dystonia: CACNA1A
Papillary Cystadenoma Of The Epididymis: CCND1, CREBBP, EP300, HNF1B, HNF4A, VHL
  The presence of a papillary cystadenoma of the epididymis. (Human Phenotype Ontology, HP_0009715)
Dehydrated Hereditary Stomatocytosis: KCNN4, PIEZO1
Hereditary Papillary Renal Carcinoma: FH, HGF, HIF1A, MET, VHL
Other Malformations Of Cerebral Vessels: CCM2, PDCD10
Borrone Di Rocco Crovato Syndrome: SH3PXD2B
Cerebral Amyloid Angiopathy, Gsn-Related: GSN
Sporadic Cerebral Amyloid Angiopathy: APOE, APP, CSF2, CST3, LAMC2, PSEN1
Terminal Osseous Dysplasia And Pigmentary Defects: FLNA
Adult Grade Iii Meningioma: NDRG2, PTGS2, RACGAP1
Fetal Cerebral Ventriculomegaly: CCDC88C, CCND2, HYDIN, IFT122, CRPPA, SIN3A
Carcinoid Tumour Of The Liver: MEN1, SMUG1
Facial Paresis, Hereditary, Congenital: HOXB1
Chromosome 11Q Duplication Syndrome: ANG, CBL, TAP2
Malignant Tumor Of Lesser Curve Of Stomach: ANXA1, IL6ST, TFF1, TXNIP
Disseminated Cryptosporidium Infection: MBL2
Disseminated Nocardiosis: SMUG1
Non-Arteritic Ischemic Optic Neuropathy: F2, F5, GP1BA, GSTM1, GSTT1, MTHFR
Alopecia Congenita: DSP, FOXN1, HR
Acute Mesenteric Arterial Thrombosis: F2, F5
Hawkinsinuria: HPD
Saccharopinuria: AASS
Adult Acute Eosinophilic Leukemia: ACSL5, ACSL6, ETV6
Ovarian Cancer, Disseminated: MUC1, SLPI
Hemorrhage, Intracerebral, Susceptibility To: COL4A1, COL4A2
Low Grade Malignant Peripheral Nerve Sheath Tumor: CDKN2A
Roifman-Chitayat Syndrome: ARPP21, KNSTRN, PIK3CD
Disseminated Squamous Cell Carcinoma: IFNGR2
Chromosome 17Q12 Deletion Syndrome: HNF1B, LHX1
Disseminated Carcinoma: TP53
